GO term: RNA ligase (ATP) activity
Species: Homo sapiens
Database: Gene Ontology annotations
Description: Catalysis of the reaction: ATP + (ribonucleotide)n-3'-hydroxyl + 5'-phospho-(ribonucleotide)m = (ribonucleotide)n+m + AMP + diphosphate.
Identifier: GO:0003972
Parent terms: is a RNA ligase activity
Aspect: molecular function
Evidence codes: IDA direct assay; IEA electronic annotation; NAS non-traceable author statement

Genes annotated directly (1):
- RLIG1 (RNA 5'-phosphate and 3'-OH ligase 1): enables, IDA PMID:36792600; IEA

Complexes and other annotated entities (1):
- tRNA-splicing ligase complex: enables, NAS PMID:24870230
